RP1L1 (Homo sapiens): relations recorded in MSigDB transcription factor motif sets

RP1L1 has its expression controlled by ESRRA; FOXC1; GFI1; HOXA4; JUN; PAX4; PITX2; TAL1; TCF3; TCF4; VSX1.